establishment of integrated proviral latency (GO:0075713)
Homo sapiens, miEAA, GO Annotations indirect mature

microRNAs (3):
- hsa-miR-132-3p
- hsa-miR-26b-5p
- hsa-miR-16-5p
